SNORA4 (Homo sapiens): relations recorded in curated interaction databases

SNORA4 interacts with TNIP2 (BioGRID) [PMID 27609421].